Influenza Hemagglutinin (Influ HA)
Therapeutic Target Database, successful target

Gene: Influ HA
Synonyms: Hemagglutinin
Class: Influenza viruses hemagglutinin
Function: Binds to sialic acid-containing receptors on the cell surface, bringing about the attachment of the virus particle to the cell. This attachment induces virion internalization either through clathrin-dependent endocytosis or through clathrin- and caveolin-independent pathway. Plays a major role in the determination of host range restriction and virulence. Class I viral fusion protein. Responsible for penetration of the virus into the cell cytoplasm by mediating the fusion of the membrane of the endocytosed virus particle with the endosomal membrane. Low pH in endosomes induces an irreversible conformational change in HA2, releasing the fusion hydrophobic peptide. Several trimers are required to form a competent fusion pore.

Drugs by highest clinical status
Approved: Arbidol (inhibitor)
Phase 2: CR8020; RG7745; VIS410
Phase 1: ND-1.1; VGX-3400; A/Anhui/05; VIR-2482
Investigative: BMY-27709 (inhibitor); PXVX-0103 (modulator); 2-tert-butylbenzene-1,4-diol (inhibitor); CL 385319 (inhibitor); Stachyflin (inhibitor); Alpha-D-Mannose (inhibitor)
